# Oxaloacetic Acid

Organism: Homo sapiens
Source: Enrichr library Metabolomics Workbench Metabolites 2022
Set type: enzymes and proteins linked to a metabolite
Resource: https://www.metabolomicsworkbench.org/

Genes (10):
- CS (citrate synthase)
- DDO (D-aspartate oxidase)
- GOT1 (glutamic-oxaloacetic transaminase 1)
- GOT2 (glutamic-oxaloacetic transaminase 2)
- IL4I1 (interleukin 4 induced 1)
- MDH1 (malate dehydrogenase 1)
- MDH2 (malate dehydrogenase 2)
- PC (pyruvate carboxylase)
- PCK1 (phosphoenolpyruvate carboxykinase 1)
- PCK2 (phosphoenolpyruvate carboxykinase 2, mitochondrial)
